Organism: Homo sapiens
Source: Probes & Drugs

Targets (5):
- BRAF (B-Raf proto-oncogene, serine/threonine kinase): biochemical pActivity 7.13
- CSF1R (colony stimulating factor 1 receptor): biochemical pActivity 7.3
- DDR1 (discoidin domain receptor tyrosine kinase 1): biochemical pActivity 7.15
- DDR2 (discoidin domain receptor tyrosine kinase 2): biochemical pActivity 6.74
- RAF1 (Raf-1 proto-oncogene, serine/threonine kinase): biochemical pActivity 7.82

Compound: US9156852, 105
